MAFB (MAF bZIP transcription factor B)
Homo sapiens, TFLink, small-scale evidence

Targets (6):
- MMP9 (matrix metallopeptidase 9): chromatin immunoprecipitation assay, inferred by curator [IntAct_via_DoRothEA, ReMap]; PMID 29126285, 24234451, 24472656
- CCND2 (cyclin D2): chromatin immunoprecipitation assay, inferred by curator [GTRD, ReMap, TRRUST]; PMID 15755896, 29087512, 29126285, 27924024
- SPOCK1 (SPARC (osteonectin), cwcv and kazal like domains proteoglycan 1): inferred by curator [IntAct_via_DoRothEA]; PMID 24234451, 22820162
- PRDM1 (PR/SET domain 1): chromatin immunoprecipitation assay, inferred by curator [GTRD, IntAct_via_DoRothEA, ReMap]; PMID 24234451, 29126285, 27924024, 22820162
- CCL2 (C-C motif chemokine ligand 2): chromatin immunoprecipitation assay, inferred by curator [IntAct_via_DoRothEA, ReMap]; PMID 24234451, 29126285, 22820162
- IL7R (interleukin 7 receptor): inferred by curator [IntAct_via_DoRothEA]; PMID 24234451, 24472656
